Chaperone: HSP
Caenorhabditis elegans, WormCat

Genes (5):
- ahsa-1 (Activator of Hsp90 ATPase AHSA1-like N-terminal domain-containing protein)
- enpl-1 (Endoplasmin homolog)
- hsp-3 (Heat shock 70 kDa protein C)
- Y38E10A.22 (Armadillo-type protein;CID domain-containing protein;GLOBIN domain-containing protein)
- ZK1128.7 (SHSP domain-containing protein)
